# filamentous growth

Organism: Candida dubliniensis CD36
Source: Gene Ontology annotations
Aspect: biological process
Evidence codes: IMP mutant phenotype

The process in which a multicellular organism, a unicellular organism or a group of unicellular organisms grow in a threadlike, filamentous shape.

Genes annotated directly (7):
- ASH1 (DNA-binding transcription repressor): acts upstream of or within, IMP PMID:40673384
- BCR1 (transcription factor BCR1): acts upstream of or within, IMP PMID:40673384
- BRG1 (GATA-type transcription factor BRG1): acts upstream of or within, IMP PMID:40673384
- FLO8 (Flo8p): acts upstream of or within, IMP PMID:40673384
- RIM101 (alkaline-responsive transcriptional regulator): acts upstream of or within, IMP PMID:40673384
- TEC1 (transcription factor TEC1): acts upstream of or within, IMP PMID:40673384
- UME6 (Zn(II)2Cys6 transcription factor UME6): acts upstream of or within, IMP PMID:40673384

Further genes annotated to more specific terms (3):
- CNB1 (calcineurin regulatory subunit B)
- CNA1
- CRZ1 (DNA-binding transcription factor)

Identifier: GO:0030447
Parent terms: is a growth
Child terms with annotated genes: filamentous growth of a population of unicellular organisms (3)
